# CLOTIAZEPAM

Organism: Homo sapiens
Source: Harmonizome dataset DGIdb Drug Targets 2026
Set type: drug
Association: protein-drug associations by data aggregation and curation
Measurement: association by data aggregation

Genes (20):
- GABRR2 (gamma-aminobutyric acid type A receptor subunit rho2)
- GABRR3 (gamma-aminobutyric acid type A receptor subunit rho3)
- GABRR1 (gamma-aminobutyric acid type A receptor subunit rho1)
- GABRG1 (gamma-aminobutyric acid type A receptor subunit gamma1)
- GABRE (gamma-aminobutyric acid type A receptor subunit epsilon)
- GABRD (gamma-aminobutyric acid type A receptor subunit delta)
- GABRB3 (gamma-aminobutyric acid type A receptor subunit beta3)
- GABRB1 (gamma-aminobutyric acid type A receptor subunit beta1)
- GABRG2 (gamma-aminobutyric acid type A receptor subunit gamma2)
- GABRP (gamma-aminobutyric acid type A receptor subunit pi)
- GABRB2 (gamma-aminobutyric acid type A receptor subunit beta2)
- GABRG3 (gamma-aminobutyric acid type A receptor subunit gamma3)
- TSPO (translocator protein)
- GABRA3 (gamma-aminobutyric acid type A receptor subunit alpha3)
- GABRA5 (gamma-aminobutyric acid type A receptor subunit alpha5)
- GABRA2 (gamma-aminobutyric acid type A receptor subunit alpha2)
- GABRA1 (gamma-aminobutyric acid type A receptor subunit alpha1)
- GABRQ (gamma-aminobutyric acid type A receptor subunit theta)
- GABRA4 (gamma-aminobutyric acid type A receptor subunit alpha4)
- GABRA6 (gamma-aminobutyric acid type A receptor subunit alpha6)

Link: https://dgidb.org/results?searchType=drug&searchTerms=CLOTIAZEPAM
